# double-stranded RNA adenosine deaminase activity (GO:0003726)

Organism: Mus musculus
Source: miEAA, GO Annotations indirect mature

microRNAs (35):
- mmu-miR-105
- mmu-miR-129-1-3p
- mmu-miR-129-2-3p
- mmu-miR-149-5p
- mmu-miR-150-5p
- mmu-miR-1896
- mmu-miR-1971
- mmu-miR-1981-5p
- mmu-miR-1a-3p
- mmu-miR-206-3p
- mmu-miR-291a-3p
- mmu-miR-294-3p
- mmu-miR-295-3p
- mmu-miR-301b-3p
- mmu-miR-302a-3p
- mmu-miR-302b-3p
- mmu-miR-302d-3p
- mmu-miR-3064-5p
- mmu-miR-3083-5p
- mmu-miR-3085-3p
- mmu-miR-30e-5p
- mmu-miR-3110-5p
- mmu-miR-3473b
- mmu-miR-3473c
- mmu-miR-34b-5p
- mmu-miR-362-5p
- mmu-miR-466d-5p
- mmu-miR-466i-5p
- mmu-miR-466k
- mmu-miR-466l-5p
- mmu-miR-5125
- mmu-miR-5127
- mmu-miR-883a-3p
- mmu-miR-883a-5p
- mmu-miR-883b-3p
